Organism: Homo sapiens
Source: Gene Ontology annotations
Aspect: biological process
Evidence codes: ISS sequence or structural similarity

Genes annotated directly (4):
- MIR143 (microRNA 143): involved in, ISS (occurs in pulmonary artery)
- MIR17 (microRNA 17): involved in, ISS (occurs in pulmonary artery; part of regulation of cellular response to hypoxia; part of muscle hypertrophy in response to stress; part of smooth muscle hypertrophy; part of positive regulation of vascular associated smooth muscle cell proliferation); ISS (occurs in pulmonary artery; part of regulation of cellular response to stress; part of muscle hypertrophy in response to stress; part of smooth muscle hypertrophy; part of positive regulation of vascular associated smooth muscle cell proliferation)
- MIR20A (microRNA 20a): involved in, ISS (part of cellular response to hypoxia; occurs in arteriole)
- MIR27B (microRNA 27b): acts upstream of, ISS (occurs in pulmonary artery) PMID:25795136

GO term: positive regulation of pulmonary blood vessel remodeling
Any process that activates or increases the frequency, rate or extent of pulmonary blood vessel remodeling.
Identifier: GO:1905111
Synonyms: positive regulation of pulmonary blood vessel remodelling; up regulation of pulmonary blood vessel remodeling; up-regulation of pulmonary blood vessel remodeling; upregulation of pulmonary blood vessel remodeling
Parent terms: is a regulation of pulmonary blood vessel remodeling; is a positive regulation of blood vessel remodeling
Regulates: positively regulates pulmonary blood vessel remodeling
